Organism: Sus scrofa
Source: Gene Ontology annotations
Aspect: biological process
Evidence codes: IEA electronic annotation

Genes annotated directly (1):
- FCER1A (Fc epsilon receptor Ia): involved in, IEA

Further genes annotated to more specific terms (4):
- BATF (basic leucine zipper ATF-like transcription factor)
- GATA3 (GATA binding protein 3)
- KMT2A (lysine methyltransferase 2A)
- MEN1 (menin 1)

GO term: type 2 immune response
An immune response which is associated with resistance to extracellular organisms such as helminths and pathological conditions such as allergy, which is orchestrated by the production of particular cytokines, most notably IL-4, IL-5, IL-10, and IL-13, by any of a variety of cell types including T-helper 2 cells, eosinophils, basophils, mast cells, and nuocytes, resulting in enhanced production of certain antibody isotypes and other effects.
Identifier: GO:0042092
Parent terms: is a immune response
Child terms with annotated genes: T-helper 2 cell differentiation (4)
